Organism: Homo sapiens
Source: CellMarker 2.0 (part 6 of 9)
Tissue: Fetal kidney
Condition: normal

Marker genes, continued:
- OTUD7A: single-cell sequencing (PMID 30093597)
- OTUD7B: single-cell sequencing (PMID 30093597)
- OTULIN: single-cell sequencing (PMID 30093597)
- OXA1L: single-cell sequencing (PMID 30093597)
- OXCT1: single-cell sequencing (PMID 30093597)
- OXNAD1: single-cell sequencing (PMID 30093597)
- OXR1: single-cell sequencing (PMID 30093597)
- OXSR1: single-cell sequencing (PMID 30093597)
- P2RX5: single-cell sequencing (PMID 30093597)
- P2RY10: single-cell sequencing (PMID 30093597)
- P2RY11 (purinergic receptor P2Y11): single-cell sequencing (PMID 30093597)
- P2RY8: single-cell sequencing (PMID 30093597)
- P3H1: single-cell sequencing (PMID 30093597)
- P4HB: single-cell sequencing (PMID 30093597)
- P4HTM: single-cell sequencing (PMID 30093597)
- PA2G4: single-cell sequencing (PMID 30093597)
- PAAF1: single-cell sequencing (PMID 30093597)
- PABIR2: reported as FAM122B; single-cell sequencing (PMID 30093597)
- PABPC1: single-cell sequencing (PMID 30093597)
- PABPC3: single-cell sequencing (PMID 30093597)
- PABPN1: single-cell sequencing (PMID 30093597)
- PACS1: single-cell sequencing (PMID 30093597)
- PAFAH1B1: single-cell sequencing (PMID 30093597)
- PAFAH2: single-cell sequencing (PMID 30093597)
- PAICS (phosphoribosylaminoimidazole carboxylase and phosphoribosylaminoimidazolesuccinocarboxamide synthase): single-cell sequencing (PMID 30093597)
- PAIP2: single-cell sequencing (PMID 30093597)
- PAIP2B: single-cell sequencing (PMID 30093597)
- PAK2: single-cell sequencing (PMID 30093597)
- PAM: single-cell sequencing (PMID 30093597)
- PAN3: single-cell sequencing (PMID 30093597)
- PAPOLA: single-cell sequencing (PMID 30093597)
- PAQR6: single-cell sequencing (PMID 30093597)
- PARG: single-cell sequencing (PMID 30093597)
- PARK7: single-cell sequencing (PMID 30093597)
- PARL: single-cell sequencing (PMID 30093597)
- PARP1: single-cell sequencing (PMID 30093597)
- PARP10: single-cell sequencing (PMID 30093597)
- PARP14 (poly(ADP-ribose) polymerase family member 14): single-cell sequencing (PMID 30093597)
- PARP16: single-cell sequencing (PMID 30093597)
- PARP8 (poly(ADP-ribose) polymerase family member 8): single-cell sequencing (PMID 30093597)
- PARVG: single-cell sequencing (PMID 30093597)
- PATL1: single-cell sequencing (PMID 30093597)
- PAXBP1 (PAX3 and PAX7 binding protein 1): single-cell sequencing (PMID 30093597)
- PAXX: reported as C9orf142; single-cell sequencing (PMID 30093597)
- PBDC1: single-cell sequencing (PMID 30093597)
- PBRM1: single-cell sequencing (PMID 30093597)
- PBXIP1: single-cell sequencing (PMID 30093597)
- PCBP1: single-cell sequencing (PMID 30093597)
- PCBP2: single-cell sequencing (PMID 30093597)
- PCDH1: single-cell sequencing (PMID 30093597)
- PCDH9: single-cell sequencing (PMID 30093597)
- PCED1B (PC-esterase domain containing 1B): single-cell sequencing (PMID 30093597)
- PCID2: single-cell sequencing (PMID 30093597)
- PCIF1: single-cell sequencing (PMID 30093597)
- PCM1: single-cell sequencing (PMID 30093597)
- PCMT1: single-cell sequencing (PMID 30093597)
- PCMTD1: single-cell sequencing (PMID 30093597)
- PCNA: single-cell sequencing (PMID 30093597)
- PCNP: single-cell sequencing (PMID 30093597)
- PCNT: single-cell sequencing (PMID 30093597)
- PCNX1: reported as PCNX; single-cell sequencing (PMID 30093597)
- PCSK7: single-cell sequencing (PMID 30093597)
- PCYT2: single-cell sequencing (PMID 30093597)
- PDAP1: single-cell sequencing (PMID 30093597)
- PDCD10: single-cell sequencing (PMID 30093597)
- PDCD2: single-cell sequencing (PMID 30093597)
- PDCD4: single-cell sequencing (PMID 30093597)
- PDCD5: single-cell sequencing (PMID 30093597)
- PDCD6: single-cell sequencing (PMID 30093597)
- PDCD6IP (programmed cell death 6 interacting protein): single-cell sequencing (PMID 30093597)
- PDCD7: single-cell sequencing (PMID 30093597)
- PDCL3: single-cell sequencing (PMID 30093597)
- PDE1C (phosphodiesterase 1C): single-cell sequencing (PMID 30093597)
- PDE3B: single-cell sequencing (PMID 30093597)
- PDE4A: single-cell sequencing (PMID 30093597)
- PDE4B: single-cell sequencing (PMID 30093597)
- PDE4D: single-cell sequencing (PMID 30093597)
- PDE6D (phosphodiesterase 6D): single-cell sequencing (PMID 30093597)
- PDE6G: single-cell sequencing (PMID 30093597)
- PDE7A (phosphodiesterase 7A): single-cell sequencing (PMID 30093597)
- PDGFD: single-cell sequencing (PMID 30093597)
- PDHA1: single-cell sequencing (PMID 30093597)
- PDHB: single-cell sequencing (PMID 30093597)
- PDHX: single-cell sequencing (PMID 30093597)
- PDIA3: single-cell sequencing (PMID 30093597)
- PDIA4: single-cell sequencing (PMID 30093597)
- PDIA6: single-cell sequencing (PMID 30093597)
- PDK3: single-cell sequencing (PMID 30093597)
- PDLIM2: single-cell sequencing (PMID 30093597)
- PDRG1: single-cell sequencing (PMID 30093597)
- PDS5A: single-cell sequencing (PMID 30093597)
- PDS5B: single-cell sequencing (PMID 30093597)
- PDXDC1: single-cell sequencing (PMID 30093597)
- PDXK: single-cell sequencing (PMID 30093597)
- PDZD11: single-cell sequencing (PMID 30093597)
- PDZK1: single-cell sequencing (PMID 30093597)
- PECR: single-cell sequencing (PMID 30093597)
- PEF1: single-cell sequencing (PMID 30093597)
- PEMT: single-cell sequencing (PMID 30093597)
- PEPD: single-cell sequencing (PMID 30093597)
- PER1: single-cell sequencing (PMID 30093597)
- PERP: single-cell sequencing (PMID 30093597)
- PET100: single-cell sequencing (PMID 30093597)
- PEX13: single-cell sequencing (PMID 30093597)
- PEX16: single-cell sequencing (PMID 30093597)
- PEX19: single-cell sequencing (PMID 30093597)
- PEX2: single-cell sequencing (PMID 30093597)
- PEX6: single-cell sequencing (PMID 30093597)
- PFDN1: single-cell sequencing (PMID 30093597)
- PFDN2 (prefoldin subunit 2): single-cell sequencing (PMID 30093597)
- PFDN4: single-cell sequencing (PMID 30093597)
- PFDN5: single-cell sequencing (PMID 30093597)
- PFDN6: single-cell sequencing (PMID 30093597)
- PFKFB3: single-cell sequencing (PMID 30093597)
- PFN1: single-cell sequencing (PMID 30093597)
- PGAM1: single-cell sequencing (PMID 30093597)
- PGAM5: single-cell sequencing (PMID 30093597)
- PGGHG: reported as ATHL1; single-cell sequencing (PMID 30093597)
- PGK1: single-cell sequencing (PMID 30093597)
- PGLS: single-cell sequencing (PMID 30093597)
- PGM1: single-cell sequencing (PMID 30093597)
- PGM2: single-cell sequencing (PMID 30093597)
- PGM2L1: single-cell sequencing (PMID 30093597)
- PGRMC2 (progesterone receptor membrane component 2): single-cell sequencing (PMID 30093597)
- PHAX: single-cell sequencing (PMID 30093597)
- PHB1: single-cell sequencing (PMID 30093597)
- PHB2: single-cell sequencing (PMID 30093597)
- PHF1: single-cell sequencing (PMID 30093597)
- PHF11: single-cell sequencing (PMID 30093597)
- PHF12: single-cell sequencing (PMID 30093597)
- PHF14: single-cell sequencing (PMID 30093597)
- PHF19: single-cell sequencing (PMID 30093597)
- PHF20: single-cell sequencing (PMID 30093597)
- PHF20L1: single-cell sequencing (PMID 30093597)
- PHF3: single-cell sequencing (PMID 30093597)
- PHF5A: single-cell sequencing (PMID 30093597)
- PHKG2: single-cell sequencing (PMID 30093597)
- PHLDA1: single-cell sequencing (PMID 30093597)
- PHLDB2: single-cell sequencing (PMID 30093597)
- PHPT1: single-cell sequencing (PMID 30093597)
- PHTF1: single-cell sequencing (PMID 30093597)
- PHYKPL: single-cell sequencing (PMID 30093597)
- PI4K2B: single-cell sequencing (PMID 30093597)
- PI4KB: single-cell sequencing (PMID 30093597)
- PIGK: single-cell sequencing (PMID 30093597)
- PIGO: single-cell sequencing (PMID 30093597)
- PIGP: single-cell sequencing (PMID 30093597)
- PIGQ: single-cell sequencing (PMID 30093597)
- PIGV: single-cell sequencing (PMID 30093597)
- PIGX: single-cell sequencing (PMID 30093597)
- PIH1D1: single-cell sequencing (PMID 30093597)
- PIK3CD: single-cell sequencing (PMID 30093597)
- PIK3IP1: single-cell sequencing (PMID 30093597)
- PIK3R1 (phosphoinositide-3-kinase regulatory subunit 1): single-cell sequencing (PMID 30093597)
- PILRB: single-cell sequencing (PMID 30093597)
- PIM1 (Pim-1 proto-oncogene, serine/threonine kinase): single-cell sequencing (PMID 30093597)
- PIM2 (Pim-2 proto-oncogene, serine/threonine kinase): single-cell sequencing (PMID 30093597)
- PIM3: single-cell sequencing (PMID 30093597)
- PIN1: single-cell sequencing (PMID 30093597)
- PIN4: single-cell sequencing (PMID 30093597)
- PINX1: single-cell sequencing (PMID 30093597)
- PIP4K2A: single-cell sequencing (PMID 30093597)
- PITHD1: single-cell sequencing (PMID 30093597)
- PITPNB: single-cell sequencing (PMID 30093597)
- PITPNC1: single-cell sequencing (PMID 30093597)
- PITPNM1: single-cell sequencing (PMID 30093597)
- PJA1: single-cell sequencing (PMID 30093597)
- PKM: single-cell sequencing (PMID 30093597)
- PKN1: single-cell sequencing (PMID 30093597)
- PLA2G6: single-cell sequencing (PMID 30093597)
- PLAAT4: reported as RARRES3; single-cell sequencing (PMID 30093597)
- PLAC8: single-cell sequencing (PMID 30093597)
- PLAC9: single-cell sequencing (PMID 30093597)
- PLAT: single-cell sequencing (PMID 30093597)
- PLCB1: single-cell sequencing (PMID 30093597)
- PLCD1: single-cell sequencing (PMID 30093597)
- PLCG1 (phospholipase C gamma 1): single-cell sequencing (PMID 30093597)
- PLCG2 (phospholipase C gamma 2): single-cell sequencing (PMID 30093597)
- PLCL2: single-cell sequencing (PMID 30093597)
- PLEK: single-cell sequencing (PMID 30093597)
- PLEKHA1: single-cell sequencing (PMID 30093597)
- PLEKHA2: single-cell sequencing (PMID 30093597)
- PLEKHF1: single-cell sequencing (PMID 30093597)
- PLEKHG3: single-cell sequencing (PMID 30093597)
- PLEKHJ1: single-cell sequencing (PMID 30093597)
- PLGRKT: single-cell sequencing (PMID 30093597)
- PLIN2 (perilipin 2): single-cell sequencing (PMID 30093597)
- PLP2 (proteolipid protein 2): single-cell sequencing (PMID 30093597)
- PLPPR5: single-cell sequencing (PMID 30093597)
- PLRG1: single-cell sequencing (PMID 30093597)
- PLSCR1: single-cell sequencing (PMID 30093597)
- PLXNC1: single-cell sequencing (PMID 30093597)
- PMAIP1: single-cell sequencing (PMID 30093597)
- PMF1: single-cell sequencing (PMID 30093597)
- PML: single-cell sequencing (PMID 30093597)
- PMPCA: single-cell sequencing (PMID 30093597)
- PMPCB: single-cell sequencing (PMID 30093597)
- PMS1: single-cell sequencing (PMID 30093597)
- PMS2: single-cell sequencing (PMID 30093597)
- PMVK: single-cell sequencing (PMID 30093597)
- PNISR: single-cell sequencing (PMID 30093597)
- PNKP: single-cell sequencing (PMID 30093597)
- PNN: single-cell sequencing (PMID 30093597)
- PNPLA2: single-cell sequencing (PMID 30093597)
- PNPLA6: single-cell sequencing (PMID 30093597)
- PNPLA8: single-cell sequencing (PMID 30093597)
- PNRC1: single-cell sequencing (PMID 30093597)
- PNRC2: single-cell sequencing (PMID 30093597)
- POC1B (POC1 centriolar protein B): single-cell sequencing (PMID 30093597)
- POFUT2: single-cell sequencing (PMID 30093597)
- POGK: single-cell sequencing (PMID 30093597)
- POGLUT1: single-cell sequencing (PMID 30093597)
- POLA2: single-cell sequencing (PMID 30093597)
- POLD2: single-cell sequencing (PMID 30093597)
- POLDIP2: single-cell sequencing (PMID 30093597)
- POLE3 (DNA polymerase epsilon 3, accessory subunit): single-cell sequencing (PMID 30093597)
- POLE4: single-cell sequencing (PMID 30093597)
- POLG: single-cell sequencing (PMID 30093597)
- POLH (DNA polymerase eta): single-cell sequencing (PMID 30093597)
- POLM: single-cell sequencing (PMID 30093597)
- POLR1D (RNA polymerase I and III subunit D): single-cell sequencing (PMID 30093597)
- POLR1E: single-cell sequencing (PMID 30093597)
- POLR1F: reported as TWISTNB; single-cell sequencing (PMID 30093597)
- POLR1H: reported as ZNRD1; single-cell sequencing (PMID 30093597)
- POLR2A: single-cell sequencing (PMID 30093597)
- POLR2B: single-cell sequencing (PMID 30093597)
- POLR2C: single-cell sequencing (PMID 30093597)
- POLR2D: single-cell sequencing (PMID 30093597)
- POLR2E (RNA polymerase II, I and III subunit E): single-cell sequencing (PMID 30093597)
- POLR2F: single-cell sequencing (PMID 30093597)
- POLR2G: single-cell sequencing (PMID 30093597)
- POLR2H: single-cell sequencing (PMID 30093597)
- POLR2I: single-cell sequencing (PMID 30093597)
- POLR2J: single-cell sequencing (PMID 30093597)
- POLR2J2: single-cell sequencing (PMID 30093597)
- POLR2J3: single-cell sequencing (PMID 30093597)
- POLR2K: single-cell sequencing (PMID 30093597)
- POLR2L (RNA polymerase II, I and III subunit L): single-cell sequencing (PMID 30093597)
- POLR2M: single-cell sequencing (PMID 30093597)
- POLR3B: single-cell sequencing (PMID 30093597)
- POLR3D: single-cell sequencing (PMID 30093597)
- POLR3E: single-cell sequencing (PMID 30093597)
- POLR3GL (RNA polymerase III subunit GL): single-cell sequencing (PMID 30093597)
- POM121: single-cell sequencing (PMID 30093597)
- POM121C: single-cell sequencing (PMID 30093597)
- POMC: single-cell sequencing (PMID 30093597)
- POMGNT1: single-cell sequencing (PMID 30093597)
- POMP: single-cell sequencing (PMID 30093597)
- POP4 (POP4 ribonuclease P/MRP subunit): single-cell sequencing (PMID 30093597)
- POP5: single-cell sequencing (PMID 30093597)
- POSTN: single-cell sequencing (PMID 30093597)
- POU5F2: single-cell sequencing (PMID 30093597)
- PPA1: single-cell sequencing (PMID 30093597)
- PPA2: single-cell sequencing (PMID 30093597)
- PPAN (peter pan homolog): single-cell sequencing (PMID 30093597)
- PPDPF: single-cell sequencing (PMID 30093597)
- PPHLN1: single-cell sequencing (PMID 30093597)
- PPIA: single-cell sequencing (PMID 30093597)
- PPIB: single-cell sequencing (PMID 30093597)
- PPID: single-cell sequencing (PMID 30093597)
- PPIE: single-cell sequencing (PMID 30093597)
- PPIG: single-cell sequencing (PMID 30093597)
- PPIH: single-cell sequencing (PMID 30093597)
- PPIL3: single-cell sequencing (PMID 30093597)
- PPIP5K2: single-cell sequencing (PMID 30093597)
- PPL: single-cell sequencing (PMID 30093597)
- PPM1A (protein phosphatase, Mg2+/Mn2+ dependent 1A): single-cell sequencing (PMID 30093597)
- PPM1B: single-cell sequencing (PMID 30093597)
- PPM1D: single-cell sequencing (PMID 30093597)
- PPM1G: single-cell sequencing (PMID 30093597)
- PPM1K: single-cell sequencing (PMID 30093597)
- PPP1CA: single-cell sequencing (PMID 30093597)
- PPP1CB: single-cell sequencing (PMID 30093597)
- PPP1CC: single-cell sequencing (PMID 30093597)
- PPP1R10: single-cell sequencing (PMID 30093597)
- PPP1R11: single-cell sequencing (PMID 30093597)
- PPP1R12A: single-cell sequencing (PMID 30093597)
- PPP1R15A: single-cell sequencing (PMID 30093597)
- PPP1R15B: single-cell sequencing (PMID 30093597)
- PPP1R16B (protein phosphatase 1 regulatory subunit 16B): single-cell sequencing (PMID 30093597)
- PPP1R18: single-cell sequencing (PMID 30093597)
- PPP1R2: single-cell sequencing (PMID 30093597)
- PPP1R35: single-cell sequencing (PMID 30093597)
- PPP1R37: single-cell sequencing (PMID 30093597)
- PPP1R7: single-cell sequencing (PMID 30093597)
- PPP1R8: single-cell sequencing (PMID 30093597)
- PPP1R9A: single-cell sequencing (PMID 30093597)
- PPP2CA: single-cell sequencing (PMID 30093597)
- PPP2R1A: single-cell sequencing (PMID 30093597)
- PPP2R2A: single-cell sequencing (PMID 30093597)
- PPP2R2D: single-cell sequencing (PMID 30093597)
- PPP2R3C: single-cell sequencing (PMID 30093597)
- PPP2R5A: single-cell sequencing (PMID 30093597)
- PPP2R5C: single-cell sequencing (PMID 30093597)
- PPP2R5E: single-cell sequencing (PMID 30093597)
- PPP3CA: single-cell sequencing (PMID 30093597)
- PPP3CB: single-cell sequencing (PMID 30093597)
- PPP3CC: single-cell sequencing (PMID 30093597)
- PPP4C (protein phosphatase 4 catalytic subunit): single-cell sequencing (PMID 30093597)
- PPP4R2: single-cell sequencing (PMID 30093597)
- PPP4R3A: single-cell sequencing (PMID 30093597)
- PPP4R3B: single-cell sequencing (PMID 30093597)
- PPP5C: single-cell sequencing (PMID 30093597)
- PPP6C: single-cell sequencing (PMID 30093597)
- PPP6R1: single-cell sequencing (PMID 30093597)
- PPP6R2: single-cell sequencing (PMID 30093597)
- PPWD1: single-cell sequencing (PMID 30093597)
- PQBP1: single-cell sequencing (PMID 30093597)
- PRANCR: reported as LINC01481; single-cell sequencing (PMID 30093597)
- PRCC (proline rich mitotic checkpoint control factor): single-cell sequencing (PMID 30093597)
- PRCD: single-cell sequencing (PMID 30093597)
- PRDM1: single-cell sequencing (PMID 30093597)
- PRDM2: single-cell sequencing (PMID 30093597)
- PRDX2: single-cell sequencing (PMID 30093597)
- PRDX5: single-cell sequencing (PMID 30093597)
- PRDX6: single-cell sequencing (PMID 30093597)
- PRELID1: single-cell sequencing (PMID 30093597)
- PRELID3B (PRELI domain containing 3B): single-cell sequencing (PMID 30093597)
- PREP: single-cell sequencing (PMID 30093597)
- PREPL: single-cell sequencing (PMID 30093597)
- PREX1: single-cell sequencing (PMID 30093597)
- PRF1: single-cell sequencing (PMID 30093597)
- PRIM1: single-cell sequencing (PMID 30093597)
- PRIM2: single-cell sequencing (PMID 30093597)
- PRKAA1: single-cell sequencing (PMID 30093597)
- PRKACB: single-cell sequencing (PMID 30093597)
- PRKAG1: single-cell sequencing (PMID 30093597)
- PRKAR1A: single-cell sequencing (PMID 30093597)
- PRKAR1B: single-cell sequencing (PMID 30093597)
- PRKAR2A: single-cell sequencing (PMID 30093597)
- PRKCH: single-cell sequencing (PMID 30093597)
- PRKCQ: single-cell sequencing (PMID 30093597)
- PRKCSH: single-cell sequencing (PMID 30093597)
- PRKD2: single-cell sequencing (PMID 30093597)
- PRKD3: single-cell sequencing (PMID 30093597)
- PRKDC (protein kinase, DNA-activated, catalytic subunit): single-cell sequencing (PMID 30093597)
- PRKRIP1: single-cell sequencing (PMID 30093597)
- PRKX: single-cell sequencing (PMID 30093597)
- PRMT1: single-cell sequencing (PMID 30093597)
- PRMT2 (protein arginine methyltransferase 2): single-cell sequencing (PMID 30093597)
- PRP4K: single-cell sequencing (PMID 30093597)
- PRPF18: single-cell sequencing (PMID 30093597)
- PRPF19 (pre-mRNA processing factor 19): single-cell sequencing (PMID 30093597)
- PRPF3 (pre-mRNA processing factor 3): single-cell sequencing (PMID 30093597)
- PRPF31: single-cell sequencing (PMID 30093597)
- PRPF38A (pre-mRNA processing factor 38A): single-cell sequencing (PMID 30093597)
- PRPF38B: single-cell sequencing (PMID 30093597)
- PRPF39 (pre-mRNA processing factor 39): single-cell sequencing (PMID 30093597)
- PRPF4: single-cell sequencing (PMID 30093597)
- PRPF40A: single-cell sequencing (PMID 30093597)
- PRPF6 (pre-mRNA processing factor 6): single-cell sequencing (PMID 30093597)
- PRPF8: single-cell sequencing (PMID 30093597)
- PRPS1: single-cell sequencing (PMID 30093597)
- PRPSAP1: single-cell sequencing (PMID 30093597)
- PRPSAP2: single-cell sequencing (PMID 30093597)
- PRR13: single-cell sequencing (PMID 30093597)
- PRR14: single-cell sequencing (PMID 30093597)
- PRR5: single-cell sequencing (PMID 30093597)
- PRR5L: single-cell sequencing (PMID 30093597)
- PRR7: single-cell sequencing (PMID 30093597)
- PRRC2B: single-cell sequencing (PMID 30093597)
- PRRC2C: single-cell sequencing (PMID 30093597)
- PRRT3: single-cell sequencing (PMID 30093597)
- PSAP: single-cell sequencing (PMID 30093597)
- PSD4: single-cell sequencing (PMID 30093597)
- PSENEN (presenilin enhancer, gamma-secretase subunit): single-cell sequencing (PMID 30093597)
- PSIP1: single-cell sequencing (PMID 30093597)
- PSMA1: single-cell sequencing (PMID 30093597)
- PSMA2: single-cell sequencing (PMID 30093597)
- PSMA3: single-cell sequencing (PMID 30093597)
- PSMA3-AS1: single-cell sequencing (PMID 30093597)
- PSMA4 (proteasome 20S subunit alpha 4): single-cell sequencing (PMID 30093597)
- PSMA5: single-cell sequencing (PMID 30093597)
- PSMA6: single-cell sequencing (PMID 30093597)
- PSMA7: single-cell sequencing (PMID 30093597)
- PSMA8 (proteasome 20S subunit alpha 8): single-cell sequencing (PMID 30093597)
- PSMB1: single-cell sequencing (PMID 30093597)
- PSMB10: single-cell sequencing (PMID 30093597)
- PSMB2: single-cell sequencing (PMID 30093597)
- PSMB3: single-cell sequencing (PMID 30093597)
- PSMB4 (proteasome 20S subunit beta 4): single-cell sequencing (PMID 30093597)
- PSMB6: single-cell sequencing (PMID 30093597)
- PSMB7: single-cell sequencing (PMID 30093597)
- PSMB8: single-cell sequencing (PMID 30093597)
- PSMB8-AS1: single-cell sequencing (PMID 30093597)
- PSMB9: single-cell sequencing (PMID 30093597)
- PSMC1: single-cell sequencing (PMID 30093597)
- PSMC2: single-cell sequencing (PMID 30093597)
- PSMC3 (proteasome 26S subunit, ATPase 3): single-cell sequencing (PMID 30093597)
- PSMC4: single-cell sequencing (PMID 30093597)
- PSMC5: single-cell sequencing (PMID 30093597)
- PSMC6: single-cell sequencing (PMID 30093597)
- PSMD1: single-cell sequencing (PMID 30093597)
- PSMD12: single-cell sequencing (PMID 30093597)
- PSMD13 (proteasome 26S subunit, non-ATPase 13): single-cell sequencing (PMID 30093597)
- PSMD14: single-cell sequencing (PMID 30093597)
- PSMD2: single-cell sequencing (PMID 30093597)
- PSMD3: single-cell sequencing (PMID 30093597)
- PSMD4: single-cell sequencing (PMID 30093597)
- PSMD6: single-cell sequencing (PMID 30093597)
- PSMD7: single-cell sequencing (PMID 30093597)
- PSMD8: single-cell sequencing (PMID 30093597)
- PSMD9: single-cell sequencing (PMID 30093597)
- PSME1: single-cell sequencing (PMID 30093597)
- PSME2: single-cell sequencing (PMID 30093597)
- PSME3IP1 (proteasome activator subunit 3 interacting protein 1): reported as FAM192A; single-cell sequencing (PMID 30093597)
- PSME4: single-cell sequencing (PMID 30093597)
- PSMF1: single-cell sequencing (PMID 30093597)
- PSMG2: single-cell sequencing (PMID 30093597)
- PSMG3: single-cell sequencing (PMID 30093597)
- PSMG4: single-cell sequencing (PMID 30093597)
- PSPC1: single-cell sequencing (PMID 30093597)
- PSTPIP1 (proline-serine-threonine phosphatase interacting protein 1): single-cell sequencing (PMID 30093597)
- PTAR1: single-cell sequencing (PMID 30093597)
- PTBP1: single-cell sequencing (PMID 30093597)
- PTDSS1: single-cell sequencing (PMID 30093597)
- PTEN: single-cell sequencing (PMID 30093597)
- PTGDR: single-cell sequencing (PMID 30093597)
- PTGER4: single-cell sequencing (PMID 30093597)
- PTGES2: single-cell sequencing (PMID 30093597)
- PTGES3: single-cell sequencing (PMID 30093597)
- PTK2B: single-cell sequencing (PMID 30093597)
- PTMA: single-cell sequencing (PMID 30093597)
- PTP4A1: single-cell sequencing (PMID 30093597)
- PTP4A2: single-cell sequencing (PMID 30093597)
- PTPN1: single-cell sequencing (PMID 30093597)
- PTPN11 (protein tyrosine phosphatase non-receptor type 11): single-cell sequencing (PMID 30093597)
- PTPN12: single-cell sequencing (PMID 30093597)
- PTPN2: single-cell sequencing (PMID 30093597)
- PTPN22: single-cell sequencing (PMID 30093597)
- PTPN4: single-cell sequencing (PMID 30093597)
- PTPN7: single-cell sequencing (PMID 30093597)
- PTPN9: single-cell sequencing (PMID 30093597)
- PTPRA: single-cell sequencing (PMID 30093597)
- PTPRB: single-cell sequencing (PMID 30093597)
- PTPRC: single-cell sequencing (PMID 30093597)
- PTPRE: single-cell sequencing (PMID 30093597)
- PTPRK (protein tyrosine phosphatase receptor type K): single-cell sequencing (PMID 30093597)
- PTPRR: single-cell sequencing (PMID 30093597)
- PTRHD1 (peptidyl-tRNA hydrolase domain containing 1): single-cell sequencing (PMID 30093597)
- PTS: single-cell sequencing (PMID 30093597)
- PUF60: single-cell sequencing (PMID 30093597)
- PUM2: single-cell sequencing (PMID 30093597)
- PUM3: single-cell sequencing (PMID 30093597)
- PUS3: single-cell sequencing (PMID 30093597)
- PUS7L: single-cell sequencing (PMID 30093597)
- PVRIG: single-cell sequencing (PMID 30093597)
- PVT1: single-cell sequencing (PMID 30093597)
- PWP1: single-cell sequencing (PMID 30093597)
- PWWP2A: single-cell sequencing (PMID 30093597)
- PXN: single-cell sequencing (PMID 30093597)
- PYCR2: single-cell sequencing (PMID 30093597)
- PYHIN1: single-cell sequencing (PMID 30093597)
- PYROXD1: single-cell sequencing (PMID 30093597)
- PYROXD2: single-cell sequencing (PMID 30093597)
- PYURF: single-cell sequencing (PMID 30093597)
- QRICH1: single-cell sequencing (PMID 30093597)
- QSOX1 (quiescin sulfhydryl oxidase 1): single-cell sequencing (PMID 30093597)
- QSOX2 (quiescin sulfhydryl oxidase 2): single-cell sequencing (PMID 30093597)
- QTRT1: single-cell sequencing (PMID 30093597)
- R3HCC1: single-cell sequencing (PMID 30093597)
- R3HCC1L: single-cell sequencing (PMID 30093597)
- RAB11A: single-cell sequencing (PMID 30093597)
- RAB11B: single-cell sequencing (PMID 30093597)
- RAB11FIP1: single-cell sequencing (PMID 30093597)
- RAB11FIP4: single-cell sequencing (PMID 30093597)
- RAB14: single-cell sequencing (PMID 30093597)
- RAB18: single-cell sequencing (PMID 30093597)
- RAB1A: single-cell sequencing (PMID 30093597)
- RAB1B: single-cell sequencing (PMID 30093597)
- RAB21: single-cell sequencing (PMID 30093597)
- RAB27A (RAB27A, member RAS oncogene family): single-cell sequencing (PMID 30093597)
- RAB29: single-cell sequencing (PMID 30093597)
- RAB2A: single-cell sequencing (PMID 30093597)
- RAB33A: single-cell sequencing (PMID 30093597)
- RAB35 (RAB35, member RAS oncogene family): single-cell sequencing (PMID 30093597)
- RAB37: single-cell sequencing (PMID 30093597)
- RAB40A (RAB40A, member RAS oncogene family): single-cell sequencing (PMID 30093597)
- RAB4B: single-cell sequencing (PMID 30093597)
- RAB5A: single-cell sequencing (PMID 30093597)
- RAB5C: single-cell sequencing (PMID 30093597)
- RAB5IF: reported as C20orf24; single-cell sequencing (PMID 30093597)
- RAB6A: single-cell sequencing (PMID 30093597)
- RAB7A (RAB7A, member RAS oncogene family): single-cell sequencing (PMID 30093597)
- RAB8A: single-cell sequencing (PMID 30093597)
- RAB8B: single-cell sequencing (PMID 30093597)
- RAB9A: single-cell sequencing (PMID 30093597)
- RABAC1: single-cell sequencing (PMID 30093597)
- RABEP2: single-cell sequencing (PMID 30093597)
- RABGAP1L: single-cell sequencing (PMID 30093597)
- RABGGTA: single-cell sequencing (PMID 30093597)
- RABL2B: single-cell sequencing (PMID 30093597)
- RABL3: single-cell sequencing (PMID 30093597)
- RAC2: single-cell sequencing (PMID 30093597)
- RACK1: reported as GNB2L1; single-cell sequencing (PMID 30093597)
- RAD1: single-cell sequencing (PMID 30093597)
- RAD17 (RAD17 checkpoint clamp loader component): single-cell sequencing (PMID 30093597)
- RAD18: single-cell sequencing (PMID 30093597)
- RAD21: single-cell sequencing (PMID 30093597)
- RAD23A: single-cell sequencing (PMID 30093597)
- RAD23B: single-cell sequencing (PMID 30093597)
- RAD50: single-cell sequencing (PMID 30093597)
- RAD51D: single-cell sequencing (PMID 30093597)
- RAD54L2: single-cell sequencing (PMID 30093597)
- RAD9A: single-cell sequencing (PMID 30093597)
- RAE1: single-cell sequencing (PMID 30093597)
- RAF1: single-cell sequencing (PMID 30093597)
- RALA: single-cell sequencing (PMID 30093597)
- RALBP1: single-cell sequencing (PMID 30093597)
- RALGAPA1: single-cell sequencing (PMID 30093597)
- RALGDS: single-cell sequencing (PMID 30093597)
- RALGPS2: single-cell sequencing (PMID 30093597)
- RALY: single-cell sequencing (PMID 30093597)
- RAMAC (RNA guanine-7 methyltransferase activating subunit): reported as FAM103A1; single-cell sequencing (PMID 30093597)
- RAN: single-cell sequencing (PMID 30093597)
- RANBP1: single-cell sequencing (PMID 30093597)
- RANBP3: single-cell sequencing (PMID 30093597)
- RANBP6: single-cell sequencing (PMID 30093597)
- RANGRF (RAN guanine nucleotide release factor): single-cell sequencing (PMID 30093597)
- RAP1A: single-cell sequencing (PMID 30093597)
- RAP1B: single-cell sequencing (PMID 30093597)
- RAP1GDS1: single-cell sequencing (PMID 30093597)
- RAP2C (RAP2C, member of RAS oncogene family): single-cell sequencing (PMID 30093597)
- RARA: single-cell sequencing (PMID 30093597)
- RARS1: reported as RARS; single-cell sequencing (PMID 30093597)
- RASA2: single-cell sequencing (PMID 30093597)
- RASA3: single-cell sequencing (PMID 30093597)
- RASAL3: single-cell sequencing (PMID 30093597)
- RASD1: single-cell sequencing (PMID 30093597)
- RASGEF1A: single-cell sequencing (PMID 30093597)
- RASGEF1B: single-cell sequencing (PMID 30093597)
- RASGRP1: single-cell sequencing (PMID 30093597)
- RASGRP2: single-cell sequencing (PMID 30093597)
- RASSF1: single-cell sequencing (PMID 30093597)
- RASSF5: single-cell sequencing (PMID 30093597)
- RASSF7: single-cell sequencing (PMID 30093597)
- RB1CC1: single-cell sequencing (PMID 30093597)
- RBBP4: single-cell sequencing (PMID 30093597)
- RBBP5: single-cell sequencing (PMID 30093597)
- RBBP6: single-cell sequencing (PMID 30093597)

Cell type: Natural killer T (NKT) cell, Fetal kidney
Cell Ontology: CL:0000623
Papers: Single-cell transcriptomes from human kidneys reveal the cellular identity of renal tumors. Science (New York, N.Y.) 2018 (PMID 30093597)
